resistance to chemicals: decreased (posaconazole)
Nakaseomyces glabratus CBS 138, Candida Genome Database phenotype annotations

Parent terms: is a resistance to chemicals: decreased

Genes whose perturbation gives this phenotype (3):
- ADA2 (chromatin-binding transcription regulator ADA2): null, homozygous diploid, classical genetics PMID:29311082
- CNA1: null, haploid, classical genetics PMID:22690377
- CNB1 (calcineurin regulatory subunit B): null, haploid, classical genetics PMID:22690377
